Compound: Apixaban
Species: Homo sapiens
Database: DSigDB
Evidence: text mining of abstracts

Genes named with it (8):
- CDT1 (chromatin licensing and DNA replication factor 1): PMID 23386703, 21071521, 22495943, 23382458, 24259602, 24029592
- HLP (hyperkeratosis lenticularis perstans): PMID 19940026, 24259602, 23535530, 24463058, 20135071, 22264937
- BID (BH3 interacting domain death agonist): PMID 23748920, 24221832, 24508420, 24204920, 24291856, 23179181
- CYP2C8 (cytochrome P450 family 2 subfamily C member 8): PMID 19940026, 19940026, 19940026, 23855519, 24986003
- F9 (coagulation factor IX): PMID 23809116, 24114249, 23498066, 20700042, 21404139, 23590653
- ARSA (arylsulfatase A): PMID 22922182, 24009224, 22690880, 24916911, 21286676
- CYGB (cytoglobin): PMID 19940026, 22495943, 22371104, 24669381, 23964817, 23086101
- F3 (coagulation factor III, tissue factor): PMID 22759198, 24725442, 21171894, 23806169, 20978714, 24022805
